GO term: retrograde transport, endosome to Golgi
Species: Drosophila melanogaster
Database: Gene Ontology annotations
Description: The directed movement of membrane-bounded vesicles from endosomes back to the trans-Golgi network where they are recycled for further rounds of transport.
Identifier: GO:0042147
Synonyms: retrograde (endosome to Golgi) transport
Parent terms: is a endosomal transport; is a cytosolic transport
Child terms with annotated genes: early endosome to Golgi transport (4); late endosome to Golgi transport (1)
Aspect: biological process
Evidence codes: IBA biological aspect of ancestor; IC inferred by curator; IDA direct assay; IEA electronic annotation; IGI genetic interaction; IMP mutant phenotype; ISS sequence or structural similarity; NAS non-traceable author statement

Genes annotated directly (21):
- Vps35 (Vacuolar protein sorting 35): involved in, IC (has input wls; part of positive regulation of Wnt protein secretion) PMID:18160348; IMP PMID:23322046; NAS PMID:26172538; IEA; 2 more
- wash (washout): involved in, IMP PMID:23322046; IBA
- Snx6 (Sorting nexin 6): involved in, NAS PMID:26172538; ISS
- mop (myopic): involved in, IMP PMID:24821423
- CG33635 (uncharacterized protein): involved in, ISS
- Vps50 (Vacuolar protein sorting 50): involved in, NAS PMID:25795912; IEA
- Arl5 (ADP-ribosylation factor-like 5): involved in, IMP PMID:25795912
- Snx1 (Sorting nexin 1): involved in, NAS PMID:26172538; ISS; IBA
- CG2747 (uncharacterized protein): involved in, IDA PMID:37872872; IBA
- Vps53 (Vacuolar protein sorting 53): involved in, NAS PMID:25795912; IEA; IBA
- Lrrk (Leucine-rich repeat kinase): involved in, IGI with Rab9 PMID:25288684
- Vps29 (Vacuolar protein sorting 29): involved in, NAS PMID:26172538; IEA; ISS; IBA
- Vps26 (Vacuolar protein sorting 26): involved in, NAS PMID:26172538; ISS; IBA
- Vps51 (Vacuolar protein sorting 51): involved in, NAS PMID:25795912; IBA
- TBC1D23 (TBC1 domain family member 23): involved in, IEA; IBA
- Vps52 (Vacuolar protein sorting 52): involved in, NAS PMID:25795912; IBA
- scat (scattered): involved in, NAS PMID:25795912; IEA; ISS; IBA
- GCC185 (GRIP and coiled-coil domain containing 185 kDa): involved in, ISS
- Snx3 (Sorting nexin 3): involved in, NAS PMID:26172538
- CG4074 (uncharacterized protein): involved in, ISS
- Rab9 (Rab9): involved in, IMP PMID:23322046; IBA

Genes annotated directly: involved in, IBA (12):
- CG13784 (uncharacterized protein)
- Rab6 (Rab6)
- mon2 (monensin sensitivity 2)
- FAM21 (Family with sequence similarity 21)
- CG15099 (uncharacterized protein)
- CG15012 (uncharacterized protein)
- CG30423 (uncharacterized protein)
- TBC1D5 (TBC1 domain family member 5)
- IPIP (Inositol phosphatase interacting protein)
- CG17660 (uncharacterized protein)
- CG10254 (uncharacterized protein)
- wkd (whacked)

Genes annotated directly: involved in, ISS; IBA (4):
CG1116 Rich Syx6 Vti1a

Complexes and other annotated entities (3):
- GARP tethering complex, Vps50 variant: involved in, NAS PMID:25795912
- GARP tethering complex, Vps54 variant: involved in, NAS PMID:25795912
- Retromer complex: involved in, NAS PMID:26172538

Further genes annotated to more specific terms (4):
SIDL, brun, CG9067, Trs20
